# osmosensory signaling pathway

Organism: Bos taurus
Source: Gene Ontology annotations
Aspect: biological process
Evidence codes: IBA biological aspect of ancestor; IEA electronic annotation

The series of molecular signals initiated in response to osmotic change.

Genes annotated directly (3):
- OXSR1 (oxidative stress responsive kinase 1): involved in, IEA
- SCN7A (sodium voltage-gated channel alpha subunit 7): involved in, IEA
- TRPV3 (transient receptor potential cation channel subfamily V member 3): involved in, IBA

Identifier: GO:0007231
Synonyms: osmolarity sensing; osmolarity sensing signaling pathway; osmolarity sensing signalling pathway; osmosensory signal transduction; osmosensory signalling pathway; signal transduction during osmotic stress
Parent terms: is a intracellular signal transduction; is a cellular response to osmotic stress
